Transcription factor: ZNF143 (zinc finger protein 143)
Species: Homo sapiens
Database: ChEA3 tissue library, adipose
Content: genes co-expressed with the factor in samples of this tissue

Co-expressed genes (300):
ABCB7, NAE1, COP1, VRK1, ZNF222, VPS50, MIER1, CANX, CHURC1-FNTB, YWHABP2, LEMD3, TMEM59, CCDC47, LYLDT1, ZHX1-C8orf76, DHX40P1, KRT17P5, RBM11, ZNF569, MAEL, DNAJA2, PMF1-BGLAP, RP11-1365D11.1, RP3-369A17.6, STRN3,
PHOSPHO2, PRIMPOL, RP11-169K16.8, WFDC9, C6orf118, MPO, TCN1, CTD-2026G22.1, NT5C3AP1, PYDC1, RP5-874C20.8, AC002985.3, SPEM1, RNF183, MROH2B, INTS8, EPX, MTMR14, TRPC3, SDCBP, CATSPER3, ZIM2, TRAF3IP2, ZNF670, APOBEC3H,
CPSF4L, RASAL1, ZBTB49, GYPA, CCDC62, TOR1AIP1, NLRP6, GAL3ST1, NAA50, PRRG2, VASP, LIN9, LIPT2, NSMCE2, ZMAT2, ZNF502, NSMCE1, EIF1, MTM1, ZNF852, VWA2, MAT2B, GABRD, ZNF622, RIBC1,
FCN3, ARPC4-TTLL3, TBATA, ART5, ABLIM2, HSF2BP, UTP15, ZNF823, RBAK-RBAKDN, NUP133, RPL28, HELQ, GFRA3, ZNF227, SAAL1, NSL1, TSKS, YBX3, RPS16, PKIG, TCFL5, RAP1A, CXCL13, INMT-MINDY4, MRPS22,
LY75-CD302, PTPN5, FAM114A2, PARN, FSAF1, CFAP61, AQP7P3, SLC4A1AP, GTF3C6, SH2D2A, AIRE, ZNF30, ING3, ZNF223, C8G, ZNF420, TNNT3, PSTPIP2, ZFP69, PIWIL4, CEACAM5, VBP1, PRPF4, PSME1, SMIM5,
TMEM87A, UMAD1, EIF2B3, CCDC15, ZNF221, SNRPD2, BCCIP, NHEJ1, ZSWIM5, NUP88, RBM34, TOE1, SPMIP6, GLMN, ZNF833P, ADAMDEC1, AC068533.7, THUMPD2, ZNF846, INTS14, BATF, DCAF6, SH2D4B, TMIGD3, LOC102724594,
ELL3, ZNF530, AC002310.11, GMDS, ZNF461, AC008074.1, RMC1, DDX47, FIP1L1, SHLD1, SLC25A32, LRRC23, ZNF45, TRMT61B, ATG4A, GEM, SLC35D2, AGMO, QNG1, ZNF2, IGLV8-61, CFAP65, MRPL39, LENG1, HAUS8,
RHOA, ALDH3A1, KRABD1, APOC3, SLC8A3, MAGOH, GTF3C3, TRAPPC11, ZFP1, IMPACT, S100A6, TSLIG2, LYPD3, IFT74, MIER3, UBE2F, P2RY2, AP3B1, SLC12A2, PCGF1, NRAP, MRPL47, CD177, ZSCAN20, PMS1,
CCNC, TATDN3, PES1, RIT1, CCNP, CFAP57, SLC10A7, TRAIP, AC074141.1, RSPO2, MYNN, KDM1B, DCPS, ZNF18, SYS1-DBNDD2, CTD-2583A14.10, CATSPER2P1, ZFP37, CEBPZ, MASTL, SLC25A12, USP39, OIP5, MPHOSPH6, AIMP1,
TRIT1, ZMYM1, CEP70, WDR47, UBLCP1, ALKBH3, MTCL3, REEP3, RP11-343C2.11, ALKBH8, CHD4, SLF1, DRP2, PAK1IP1, MACO1, RP11-762I7.5, FUBP3, SPAG7, LAMTOR2, POT1, WASHC3, CFAP20DC, CCNB1IP1, RPGR, RNF122,
USP25, DDX24, TPRKB, TDRD1, CDKN3, BECN1, POLD3, JPH1, ZBTB11, RP11-578F21.6, ZNF34, TDRKH, SLC25A17, PAPOLG, GTPBP10, GS1-124K5.2, FBXO8, PSMC3IP, KHK, CETN3, THRAP3, TARS3, TLE6, DNAJC24, HBS1L,
LARS1, ETV7, ZNF573, ABC12-47964100C23.1, MSANTD3-TMEFF1, ANGPTL5, PLRG1, SLC35A5, GOLGA8K, SPEF1, TFAM, TSLIG1, FBXO38, TERF2, FBXO28, ZCWPW1, INTS4, CUTC, HYLS1, PLEKHA4, TDP1, KIF17, VCP, RHOC, UCHL5
